Organism: Homo sapiens
Source: Human Phenotype Ontology gene annotations

Genes with this phenotype in their diseases (1):
- CARD10 (caspase recruitment domain family member 10): immunodeficiency 89 and autoimmunity (OMIM:619632, 1/2)

Phenotype: Reduced circulating interleukin 17A concentration
An abnormally decreased concentration of interleukin 17A in the blood circulation.
Identifier: HP:0034177
Parent terms: is a Abnormal circulating interleukin 17A concentration
